Compound: diazoxide
Species: Homo sapiens
Database: DSigDB
Evidence: approved drug, ChEMBL activity

Targets (3):
- CYP1A2 (cytochrome P450 family 1 subfamily A member 2): AC50 3162.28 nM; AC50 1995.26 nM
- CYP2D6 (cytochrome P450 family 2 subfamily D member 6 (gene/pseudogene)): Potency 7943.3 nM; AC50 7943.28 nM
- EHMT2 (euchromatic histone lysine methyltransferase 2): Potency 2818.4 nM
